ELP4 (Saccharomyces cerevisiae): relations recorded in curated interaction databases

ELP4 interacts with CCR4 (BioGRID) [PMID 29158339]; ELP2 (IntAct/BioGRID) [PMID 11390369, 11435442, 11689709, 11805826, 11904415, 15138274 and 5 more]; ELP3 (IntAct/BioGRID) [PMID 11435442, 11689709, 15138274, 16429126, 16554755, 21179020 and 2 more]; ELP6 (IntAct/BioGRID) [PMID 11435442, 11689709, 15138274, 18467557, 22343726, 22556426 and 2 more]; KTI12 (IntAct/BioGRID) [PMID 15772087, 16554755]; NAB2 (BioGRID) [PMID 19840948]; SSA1 (IntAct) [PMID 19536198]; TAF13 (BioGRID) [PMID 12052880]; TAF4 (BioGRID) [PMID 12052880]; TAF9 (BioGRID) [PMID 12052880].
ELP4 is in a complex with ELP2 (IntAct) [PMID 12676794, 14681455, 15020047, 17320508]; ELP3 (IntAct) [PMID 12676794, 14681455, 15020047, 17320508]; ELP6 (IntAct) [PMID 12676794, 14681455, 15020047, 17320508].